Organism: Rattus norvegicus
Source: miEAA, GO Annotations indirect mature

microRNAs (34):
rno-miR-206-3p, rno-miR-135a-5p, rno-miR-338-3p, rno-miR-27a-5p, rno-miR-16-5p, rno-miR-29a-3p, rno-miR-1-3p, rno-miR-290, rno-miR-17-5p, rno-miR-21-5p, rno-miR-129-5p, rno-miR-21-3p, rno-miR-322-5p, rno-let-7d-5p, rno-miR-15b-5p, rno-miR-351-5p, rno-miR-222-3p, rno-miR-146a-5p, rno-miR-181a-5p, rno-miR-124-3p, rno-miR-125a-5p, rno-miR-26a-5p, rno-miR-30a-5p, rno-miR-98-5p, rno-miR-146b-5p,
rno-miR-212-3p, rno-miR-216a-5p, rno-miR-144-3p, rno-miR-320-3p, rno-miR-664-3p, rno-miR-26b-5p, rno-miR-132-3p, rno-miR-34a-3p, rno-miR-34a-5p

microRNA set: response to organic substance (GO:0010033)
